# CA2

Organism: Caenorhabditis elegans
Source: WormBase anatomy annotations

Male specific cell, not reconstructed

Genes expressed here (4):
- cho-1 (High-affinity choline transporter 1): WBPaper00049020
- gpa-15 (Guanine nucleotide-binding protein alpha-15 subunit): uncertain, WBPaper00003465
- ida-1 (Receptor-type tyrosine-protein phosphatase-like ida-1): WBPaper00004433
- unc-17 (Vesicular acetylcholine transporter unc-17): WBPaper00049020

Identifier: WBbt:0003808
Parent terms: is a serotonergic neuron; is a CA neuron
